# Breast cancer possibly correlated genes after algorithmic analysis

Organism: Homo sapiens
Source: Enrichr library Enrichr Users Contributed Lists 2020
Set type: gene lists contributed by users
Resource: https://maayanlab.cloud/Enrichr

Genes (1169):
KLK1, KIF26B, MUC15, HSPB7, SV2B, NTF4, PPP1R1A, DTL, HOXC11, CYYR1, S100B, NPY2R, PACRG, BMP6, OLR1, IL33, CCL2, ANKRD29, PHKG1, SMR3B, PCK1, SLC13A2, NUSAP1, ADRA1A, BMP5,
VIT, L3MBTL4, LALBA, PYGM, KLK8, CACHD1, DLK2, ADCYAP1R1, OXTR, HOXA9, LRFN5, PPP1R1B, PIP, HTR1D, GPIHBP1, AURKB, SCN5A, ADH4, DRD2, PTGIS, CLEC4F, KANK3, POLQ, PI15, GDF10,
DNAH9, AMY1C, TSHZ2, ANO3, RBP7, PAK3, MAOA, SDS, HSPB6, TMEM215, CCDC158, INMT, DNASE1L3, LRRC2, NMNAT2, SIK2, FOXP3, KCNH8, CEACAM5, DCDC2, F10, ERCC6L, VSIG2, MMP10, RSPO3,
ARHGAP20, AKR1C2, COL4A3, ARHGAP11A, KL, RASL10A, MT1X, CLDN19, GPC3, NPY5R, PSG8, S100A7A, CXCL2, PGA4, CDC20, RAB25, CDC20B, ALB, USHBP1, NTRK2, EXO1, PDE11A, PTGFR, SOX5, PRSS12,
TTYH1, KIF14, NKX3-2, LRRC15, MYOM2, PKD1L2, SLCO1A2, ANKRD22, SMOC1, FXYD1, CNTNAP3B, LGI4, RRM2, ROPN1B, CXCL11, MATN2, SLC44A4, PKNOX2, NEUROG2, AKAP12, PCDH11Y, MFAP2, RUMY4, EPHB6, LHCGR,
CNTFR, TGFBR2, DEFB1, ABCA5, HMGB3, COL25A1, MYOC, EFEMP1, BBOX1, GSTA5, PPP2R2B, ITPKA, DEPDC1B, SCGB3A1, SLC19A3, ABCB5, RAB26, CES1P1, LMNB1, DIO1, CNGA1, ABCA6, CRABP1, GABRP, PREX2,
JPH2, MKI67, NR3C2, CXCL3, IGFBP6, NDRG2, RSPO1, KIF2C, SKA1, HTR2A, CRTAC1, CMA1, DPEP1, WNT6, SAA4, G0S2, PLIN4, KLK11, RIC3, CXCL9, MRGPRX3, IRX6, DQX1, AVPR2, PROS1,
SLC4A4, MYT1, POLR2M, RXRG, FOSB, ASPA, CREB5, MET, LMX1A, SPOCK3, GJB2, SNCG, NLGN1, HRCT1, FOLR1, PTTG2, CCL28, PDE1C, CSN3, CLEC3B, TMEM100, SVEP1, CCNB2, CENPE, TPX2,
RERGL, PAQR4, ITGA7, PROM1, GAS2, PRG4, AK5, TESC, ADRB1, CENPK, STAC2, PPARG, HSD3B2, FCER2, CLDN8, ANGPTL1, HMGCLL1, LRRTM2, UGT2B10, EDAR, CDCA8, CTXN1, CX3CL1, RGS6, KLK7,
CCDC8, HAPLN1, ACSL1, KIFC1, XIRP1, HPSE2, LAMA3, ASTN1, SKA3, NUF2, CAPN3, PRSS8, CXCL5, RGMA, GYPC, PSG1, SPINK5, E2F1, FAM107A, PTPRQ, MUC1, LILRB1, SLC29A4, MAMDC2, HBA1,
CRYAB, DSC3, CALB2, CNTNAP2, ADCY4, ACE2, RAMP1, DEPDC1, GLRA4, MYZAP, UGT2B17, IL6, NAALAD2, DBX2, CDK1, GREM2, HJURP, MMP13, RBP4, STEAP4, PTTG3P, TMEM37, ABCA9, CDC25C, DOC2B,
SOD3, TLCD1, CEACAM6, LCN6, SEMA3G, TNFRSF9, MELK, DPT, RGN, RECQL4, PLA2G2A, WDR86, BTNL9, MMP1, ADH1A, WNT11, KCNA2, CLDN11, DCX, ALDOC, NNAT, NKAPL, CCL8, TRIP13, UGT8,
AOX1, GLYAT, NKAIN1, NCAM1, KCNH3, HPD, KLK4, SFRP1, TNFRSF10A, TSPAN8, KIF18B, ANXA8L1, NRG1, FNDC1, NCAPG, KRT6A, CA6, HBD, HHATL, GRM8, SGCG, PSG6, SPC25, MRAS, MRC1,
PPP1R14A, C1QTNF7, FHL5, GPRASP1, TP63, CITED1, TMTC1, COL17A1, RHOXF1, KLF4, CEACAM7, PCDH9, PLD5, ACACB, MRGPRF, GPLD1, ASXL3, ABCB1, PRRG3, LILRA3, SPAG5, TMPRSS4, GINS1, APOBEC3G, HSD11B1,
C1QTNF9, CHST9, ANXA1, RFX6, PPARGC1A, LRRN4CL, SLC22A12, RIMS3, CTHRC1, INHBA, ATF3, GPX3, HAGHL, MATN3, CNIH2, CENPA, CEACAM1, GABRE, CYP2A13, IGFL2, S100A7P3, FAM162B, SLC16A11, SOSTDC1, LMO3,
AOC2, SLC25A27, LILRA6, CALML3, LIPE, BHMT2, DEGS2, CDKN1C, PIP5K1B, DPY19L2P1, GLRA3, IL22RA2, CLEC5A, SLC7A14, SOX10, SNTG2, TRHDE, GLP2R, TRPA1, BMX, PGA5, CIMAP1C, GPT, CFD, SLC16A7,
PDE3B, DPY19L2P2, CLCA4, EEF1A2, SLC14A2, FAT2, TNNT3, TFPI2, ESM1, IL17B, TGFBR3, MEOX2, STK32A, KCTD14, TINAGL1, LAMB3, GFAP, CDCA3, CDH19, SAMD5, RUMY1, RNF186, CPS1, SYNM, KLK10,
RRN3P2, SYN2, FGFBP1, TAT, CDC45, PI16, CD300LG, MMP3, KLHL29, ADRB2, B3GAT1, LRRC3B, AMPD1, LUZP2, THSD7B, CILP2, SCN2A, APOC2, SCN2B, DENND2A, ADHFE1, HAP1, SOX6, APOBEC3B, LGR6,
C6, PLAC9, PITX1, KIF20A, EPB42, RNF150, ALDH3A1, HOXA2, FAM13C, SLC5A1, TMC2, SCRG1, ANKRD35, EGFR, SEMA3D, TMEM145, CCR8, GPBAR1, LRTM2, ADAMTS1, WASF3, TNFRSF10D, SLC35F3, CMTM5, SCN4A,
TUBA3C, MID1, SNCA, CCDC85A, SELP, MEG3, AGAP1, MARCO, MPPED2, SCT, KCNJ16, PACSIN1, HOXA3, HAS3, SHE, FOS, FZD4, IGSF1, TNXA, SEMA6D, KLK5, LPL, SLC6A14, LTBP4, MEOX1,
NAT1, CSN1S1, MYO1H, LOXL4, TMEM220, NDC80, CNN1, SRPX, TNFRSF10B, PCDH11X, PLK1, AQP4, CCL11, PFKFB1, KRT5, HEPACAM2, RAPGEF3, CDCA5, KLB, CDKL2, E2F2, KLHL13, ARC, MRAP, POSTN,
TMEM132C, MYBPC1, KCNA6, PTTG1, SLC28A3, IBSP, CLIC5, CORIN, ANGPTL7, KRT6C, ITPRIPL1, SH3TC2, ALDH1A2, EGR2, KCNIP2, KCNE1, RASGEF1C, ALPL, GNAI1, COL10A1, SLC17A7, PDE8B, EDN3, CNTNAP3, IQSEC3,
COL11A1, SLC7A3, SORBS1, BRIP1, LEPR, PEAR1, BGN, PTPRZ1, LILRA1, SLC24A2, LIMS2, SBK1, F3, CA4, TNMD, PLAGL1, SPHKAP, TRIM29, ACVR1C, AMT, PID1, CTTNBP2, NIPSNAP3B, KRT14, SLC30A8,
LCN10, CADM3, BIRC5, ANXA8, GPX2, SDC1, HOXC13, NGFR, KCNK3, CLCA2, KRT6B, GAS2L2, TFPI, TACC3, MLXIPL, KIF11, GPR146, FAM149A, TDRD6, PCOLCE2, MAML2, CYP2A6, PKDCC, PALMD, P2RX6,
SPP1, LRP1B, NIPSNAP3A, MUC6, LTF, DSC1, AGTR1, CRHBP, AQP7P3, DLGAP2, WSCD1, FBN2, KIF18A, TOP2A, SAA1, AKR1C3, SYCE1, IGFBP1, PAPPA2, CLDN10, E2F7, ABCA8, FAM13A, COMP, SPOCD1,
ACTG2, TPPP, ST6GALNAC1, CDC6, SH3BGRL2, NMUR1, FGF10, GCOM1, APOBEC3F, TACR1, LILRB5, PPP2R2C, SLC2A4, HSD17B6, OXGR1, ISM1, ID4, PROX1, IL34, KCNMB1, GABRD, TUBB2B, SAA2, CAPN9, EPYC,
TMEM71, PLAC1, RASSF9, KLHL30, CORO2B, MCM10, ESRP1, ALDH1L1, SLC6A2, TNXB, BMPR1B, CIDEA, ABCC6, ABCD2, MAPK4, C1QTNF6, SLC22A3, CXCL1, EMX2OS, PLP1, CLEC4G, NR4A1, ADH1B, KRT17, CST5,
CAV2, GSTM1, NRXN1, C4BPA, ITIH2, DMRT2, AMY1A, MIA, KRT15, TTK, HCN2, CA3, EBF2, AQP7B, IRX1, DUSP1, SMYD1, MMP9, GDF5, GGTA1, HBB, SYT13, SPC24, CLIP4, PLA2G4A,
CYP26B1, PSG4, DPP6, KREMEN2, HBA2, BMP8B, CDH20, ANKRD53, ADAMTS5, RRAD, PIK3C2G, CKAP2L, VWCE, UHRF1, S100A7, PDK4, UGT2B28, FGF1, ADAMDEC1, CHRDL1, HMMR, AOC3, CTSG, RAD51, DSG3,
ROPN1, KIF23, TRIM59, DLGAP5, RDM1, HSD3B1, RBMS3, DTX1, GNAL, NAT2, TJP3, TFR2, AADAC, LIFR, CD36, DMD, SLAIN1, PSD2, SSTR1, CDKN3, NEIL3, MGAT3, CHL1, CLGN, MAPK8IP2,
MYOCD, FOXM1, FOXP2, FN1, HOXA6, FHL1, PIGR, KLK6, TMEM213, NTF3, LHX6, SCN11A, GPD1, DACT2, FGF2, IGSF9, KCNK15, CCDC69, MYH7B, CCL13, OCA2, GNG11, CCNA2, PTCHD1, TRPM6,
PRCD, IGFL4, ADAM33, FLNC, NTS, PRIMA1, CDH4, RELN, MYBL2, PLCXD3, ATOH8, IGF2BP2, NAP1L2, HOXB13, MRGPRX2, LMOD1, CAPZA3, ACSM5, CKS2, OGN, LEF1, ITM2A, KY, GPRIN1, CCDC78,
ATP1A2, EME1, PTX3, PKMYT1, EBF1, APOBEC3H, AFP, RASD1, GFRA2, TRDN, ZWINT, IRX4, MND1, DPY19L2, DLK1, KIF4A, ANLN, PHYHIP, GSTA1, SLC7A10, PTCHD3, SALL4, TAC1, CABP1, LDB2,
TUBB3, SCARA5, DST, EPN3, APOB, MMRN1, MRAP2, MYH1, DMGDH, ADAM8, CLSPN, SPRY2, TMOD1, TMEM88, PSG3, MYOM1, BMP3, SQLE, ZFP36, CES1, GSN, CASQ2, CDH23, PGA3, BUB1B,
TF, CKMT2, TSPAN7, FGF9, PKP1, PDZD2, CAMK2N2, MME, IGSF10, HEPACAM, B3GALT1, S100A14, HYAL1, EDN2, SACK1D, AKR1C4, CCL21, CAPN11, PTH1R, STAB2, SRMS, ECM2, UGT2B11, GPR17, JAKMIP1,
CDO1, SOX17, EPHB1, CXCL10, CEP55, GPR12, UBE2C, FIGN, ALDH1A1, WIF1, KIT, CRB2, PYCR1, UGT2B4, ENPP2, HOXA5, MAB21L1, P2RY12, PSG9, PENK, UBE2T, SLC16A12, CNKSR2, USP44, TIMP4,
ABCA12, APOBEC3D, HOXA7, TPO, CSRNP3, AMY2B, HMGCS2, GSTA2, ZBTB16, DNER, SGK2, DIAPH3, NPM2, ANGPT4, PAFAH1B3, AP1M2, AURKA, KLHL31, WT1, OSR1, CPEB1, RGS2, RUMY2, MYLK, DSG1,
AMY2A, CENPI, NPR1, AQP5, SHISA3, PTCH2, GPAM, WSCD2, LY6D, BMP2, SCN9A, RRN3, PKHD1L1, DGAT2, GPRC5A, IQGAP3, NCAPH, KCNA1, HS3ST4, PLEKHH2, SCN3A, SPMIP8, C1QTNF9B, ARHGAP36, GIPC2,
ISG15, CHRNA6, C1QL2, LEP, RYR3, HSD17B13, MMP27, FAM89A, HES6, ADAMTS18, LYVE1, KCNB1, NRG2, GPM6A, GHR, GSTA3, RAD54L, CDH12, RTBDN, IL11RA, CCBE1, CDT1, ESCO2, NRN1, PROC,
GRM4, OIP5, CA9, PTN, GSTM5, BMP8A, DMRTA1, CCDC3, ADAMTS14, STAC, SLC27A6, SERPINB5, APOD, LRRN3, HIF3A, PRC1, PDE2A, ALX4, CCDC141, AQP1, GRIA1, SOX8, CSF3, THRSP, CXCL6,
MAPK10, ADCY5, SYT8, MT2A, BCHE, TDO2, KIAA0408, KCNC2, TROAP, GYS2, KLF15, EZH2, TNFRSF10C, RGS7BP, C7, CYP2A7, TRPM3, VGLL1, ATP1A3, COL14A1, COX7A1, RUMY3, ANK2, ELANE, RDH5,
ARTN, HOXA4, ATP13A5, P4HA3, RAD51AP1, F12, MUSTN1, KIF15, TWIST2, NCALD, PGM5, MFAP4, SCN3B, NFIB, EBF3, ADIPOQ, CENPF, PLXNA4, SHCBP1, PER1, ADH1C, GTSE1, ASF1B, EMILIN3, ACADL,
SYNPO2, AKR1C1, AQP7, EGR3, CAPN6, GRIA4, CIDEC, CAPSL, CCNE2, MAOB, EGR1, LILRA2, BMPER, UGT2B15, COL6A6, NTRK3, SCGN, SYNGR3, SAMD14, TSLP, BUB1, APCDD1, FREM1, TNNT1, ABI3BP,
UGT2B7, CLDN5, IGF1, CNR1, GPM6B, GABRA2, IL21R, ROBO3, ANGPTL4, COL1A1, STXBP6, TCEAL7, TUBA3D, ADAMTSL4, COL4A6, HLF, CYP39A1, ANGPT1, PSG7, CDCA2, PPP1R16B, ALDH1A3, NEK2, MS4A15, FRMPD1,
MMP11, TK1, IGFL3, FABP7, HSD17B2, SCN7A, FABP4, TNS1, SCN4B, BNC1, ASPM, PRR11, IL20, ART4, MPZ, DES, MASP1, ARHGEF4, PBK, PTGS2, CPA1, PAMR1, CLDND2, LGALS12, PPEF1,
OVCH2, FAM3D, KCNS1, PLIN1, PRRT4, CYP11A1, GLDN, CD209, LILRB2, OLFM4, PTGDS, ELF5, MGLL, ESPL1, GRIK1, WDR62, ACAN, KIF4B, BOC, CAV1, CCNB1, E2F8, SLC26A3, CLEC10A, ADAMTS8,
PRELP, NECAB1, EDNRB, NOVA1, CIMIP2B, AMY1B, FMO2, SLC34A2, PPP1R12B, CENPM, LILRA4, DCT, MYH11, XPNPEP2, CNTNAP3C, ITIH5, ASPNAT, TNFSF4, HSPB2
